Hypogonadism isolated hypogonadotropic
Homo sapiens, Enrichr library Rare Diseases AutoRIF Gene Lists

Set type: genes associated with a disease
Resource: https://amp.pharm.mssm.edu/geneshot/

Genes (89):
- AMH (anti-Mullerian hormone)
- CA2 (carbonic anhydrase 2)
- CACNB4 (calcium voltage-gated channel auxiliary subunit beta 4)
- CCDC88C (coiled-coil and HOOK domain protein 88C)
- CD4 (CD4 molecule)
- CDA (cytidine deaminase)
- CELF1 (CUGBP Elav-like family member 1)
- CHD7 (chromodomain helicase DNA binding protein 7)
- CRH (corticotropin releasing hormone)
- CRP (C-reactive protein)
- CYP19A1 (cytochrome P450 family 19 subfamily A member 1)
- CYP1A1 (cytochrome P450 family 1 subfamily A member 1)
- DCHS1 (dachsous cadherin-related 1)
- DMD (dystrophin)
- DUSP6 (dual specificity phosphatase 6)
- EGFR (epidermal growth factor receptor)
- ERBB4 (erb-b2 receptor tyrosine kinase 4)
- FAS (Fas cell surface death receptor)
- FGF17 (fibroblast growth factor 17)
- FGF2 (fibroblast growth factor 2)
- FGF21 (fibroblast growth factor 21)
- FGF8 (fibroblast growth factor 8)
- FGFR1 (fibroblast growth factor receptor 1)
- FLRT3 (fibronectin leucine rich transmembrane protein 3)
- G6PC3 (glucose-6-phosphatase catalytic subunit 3)
- GCA (grancalcin)
- GHRH (growth hormone releasing hormone)
- GLA (galactosidase alpha)
- GLI2 (GLI family zinc finger 2)
- GNRH1 (gonadotropin releasing hormone 1)
- GNRHR (gonadotropin releasing hormone receptor)
- HBA1 (hemoglobin subunit alpha 1)
- HP (haptoglobin)
- HS6ST1 (heparan sulfate 6-O-sulfotransferase 1)
- IGF1 (insulin like growth factor 1)
- IGFBP3 (insulin like growth factor binding protein 3)
- IGHD (immunoglobulin heavy constant delta)
- IHH (Indian hedgehog signaling molecule)
- INSL3 (insulin like 3)
- KAT6A (lysine acetyltransferase 6A)
- KIF14 (kinesin family member 14)
- KISS1 (KiSS-1 metastasis suppressor)
- KISS1R (KISS1 receptor)
- KIT (KIT proto-oncogene, receptor tyrosine kinase)
- KLB (klotho beta)
- LATS1 (large tumor suppressor kinase 1)
- LEP (leptin)
- MARCO (macrophage receptor with collagenous structure)
- MUSK (muscle associated receptor tyrosine kinase)
- NDN (necdin, MAGE family member)
- NPY (neuropeptide Y)
- NR0B1 (nuclear receptor subfamily 0 group B member 1)
- NR2F1 (nuclear receptor subfamily 2 group F member 1)
- NR5A1 (nuclear receptor subfamily 5 group A member 1)
- NUCLEOLIN (nucleolin multifunctional protein)
- PAX6 (paired box 6)
- PIP (prolactin induced protein)
- POLE (DNA polymerase epsilon, catalytic subunit)
- POLR3A (RNA polymerase III subunit A)
- POLR3B (RNA polymerase III subunit B)
- POMC (proopiomelanocortin)
- PRL (prolactin)
- PROK2 (prokineticin 2)
- PROKR2 (prokineticin receptor 2)
- PROP1 (PROP paired-like homeobox 1)
- PTH (parathyroid hormone)
- ROBO2 (roundabout guidance receptor 2)
- SEMA3A (semaphorin 3A)
- SEMA4D (semaphorin 4D)
- SEMA7A (semaphorin 7A (JohnMiltonHagen blood group))
- SF1 (splicing factor 1)
- SHBG (sex hormone binding globulin)
- SOX10 (SRY-box transcription factor 10)
- SOX2 (SRY-box transcription factor 2)
- SOX3 (SRY-box transcription factor 3)
- SPRY4 (sprouty RTK signaling antagonist 4)
- SRD5A2 (steroid 5 alpha-reductase 2)
- SRY (sex determining region Y)
- STAR (steroidogenic acute regulatory protein)
- STS (steroid sulfatase)
- TAC3 (tachykinin precursor 3)
- TACR3 (tachykinin receptor 3)
- TF (transferrin)
- TRH (thyrotropin releasing hormone)
- TRIO (trio Rho guanine nucleotide exchange factor)
- TTF1 (transcription termination factor 1)
- TUBB3 (tubulin beta 3 class III)
- VAX1 (ventral anterior homeobox 1)
- WDR11 (WD repeat domain 11)
